Gene set: pharynx
Species: Homo sapiens
Database: Harmonizome dataset TISSUES Experimental Tissue Protein Expression Evidence Scores
Description: The part of the vertebrate alimentary canal between the cavity of the mouth and the esophagus. The pharynx of Nematodes is an efficient pump and forces food into the intestines. (BRENDA Tissue and Enzyme Source Ontology, BTO_0001049)
Set type: tissue
Association: protein-tissue associations by integrating evidence from experimental studies
Measurement: association by data aggregation

Genes (205):
TCHH, KRT13, KRT14, H3-3B, B2M, SLC35A4, IGHG1, RPL3, EEF1G, TMSB4X, HSP90AA1, KRT6A, HLA-DRA, HDLBP, SMCR8, JCHAIN, IGLC1, ALDOA, ANXA2, DAZAP2, UBB, RPS19, MYL6, IGLJ3, BPIFA1,
HSPA8, CALM2, COL17A1, TUBA1A, RFPL4A, TSTD1, TPT1, FTL, EEF1A1, TPI1, LYZ, DCN, RPL10, SAT1, ENO1, SELENOF, C1QTNF9, MYOF, SREBF2, MIR1244-1, HBA2, HBB, FAM182B, S100A8, RPS3A,
HMGN2, ADIPOR1, SKP1, TUBA1B, NPM1, FUS, SPRR3, ATP5F1A, ANXA1, GLUL, ACTB, SPRR2A, CORO1C, LAMC2, NUCLEOLIN, RPL13A, CKAP2, HNRNPA1, TMED10, LDHB, MUC4, RPS6, TOMM20, RPL4, RPL7,
BCAM, RSPH1, SPRR1B, RPL6, LTF, TGFBI, HNRNPK, RACK1, TRAP1, PDZD9, CD9, LDHA, AKAP1, ENAH, DSG3, HBA1, MUC5B, MDH1, RAMAC, CHAMP1, ACTG1, IFITM1, GCDH, QRICH1, PAX6,
SIX1, CCR7, PABPC1, POLD1, SERBP1, PPM1G, IK, SELL, TSPAN1, SPRR2F, HSPA9, F11R, ENKUR, RPS4X, SLC25A5, HNRNPA2B1, SF3A1, SRSF6, MYO5B, DNAJC8, C1GALT1, BAX, ARHGDIB, SPDYE3, TENT4A,
GNAI3, PTPRC, GTF2I, HSP90AB1, SUMO2, CDK9, RPS3, GHITM, CKAP5, HNRNPC, CD59, ECH1, TUBB, HDAC2, CSTA, H3-5, H3-3A, LMNA, KRT5, GRK2, MRPS22, ME2, KRT19, MIA3, TMBIM6,
CCDC181, PPT1, HLA-DMB, BACC1, HLA-B, NACA, NUDC, CNBP, PI3, HNRNPL, MAP7, HLA-DQA1, UBTF, COPS5, DSP, KIAA0753, KRT6C, TM9SF2, CMTM2, KARS1, HSP90B1, HLA-DRB1, DDOST, MDM2, FBXW7,
ZNF518B, PPP1R8, NDUFA9, SCAF8, ALYREF, SEC13, CCT3, IFI16, HEXIM1, NUDT5, RPLP0, HLA-DPA1, GOLGB1, MYL12A, DDX5, MT1A, NAE1, ARL6IP5, TKT, BTF3, GSTP1, HMGB1, NOL10, RBM8A, ANXA5,
RAB7A, SORD, RNASE1, CFAP57, IGLV1-44
